microRNA set: focal adhesion (GO:0005925)
Species: Gallus gallus
Database: miEAA, GO Annotations indirect mature

microRNAs (1):
gga-miR-124a-3p
